Curated Gene Ontology annotations of one organism
Evidence codes: EXP inferred from experiment; IDA direct assay; IMP mutant phenotype; ISS sequence or structural similarity

2-(3-amino-3-carboxypropyl)histidine synthase activity (molecular function, GO:0090560)
- Q3T7C9 (2-(3-amino-3-carboxypropyl)histidine synthase subunit 1): enables, ISS; contributes to, ISS

4 iron, 4 sulfur cluster binding (molecular function, GO:0051539)
- Q3T7C9: enables, ISS

ATP binding (molecular function, GO:0005524)
- Q004B5 (Arginine kinase Lit v 2.0101): enables, IDA PMID:23873077
- B0FRF9 (Arginine kinase Lit v 2): enables, ISS

ATP hydrolysis activity (molecular function, GO:0016887)
- vasa (Probable ATP-dependent RNA helicase vasa-like): enables, ISS

DNA binding (molecular function, GO:0003677)
- P83865 (Histone H4): enables, ISS

arginine binding (molecular function, GO:0034618)
- Q004B5: enables, IDA PMID:23873077

arginine kinase activity (molecular function, GO:0004054)
- Q004B5: enables, IDA PMID:17496423; enables, IDA PMID:22750864; enables, IDA PMID:23873077
- B0FRF9: enables, IDA PMID:19239924

chitin binding (molecular function, GO:0008061)
- P81058 (Penaeidin-3a): enables, IDA PMID:10639333

pattern recognition receptor activity (molecular function, GO:0038187)
- P81182 (Beta-1,3-glucan-binding protein): enables, IDA PMID:9149399

protein-containing complex binding (molecular function, GO:0044877)
- P83863 (Histone H2B): enables, ISS (has input NuA4 histone acetyltransferase complex)

IRES-dependent viral translational initiation (biological process, GO:0075522)
- eIF2a (Eukaryotic translation initiation factor 2 subunit 1): involved in, IDA PMID:24089551

cell surface pattern recognition receptor signaling pathway (biological process, GO:0002752)
- P81182: involved in, IDA PMID:9149399

dTDP metabolic process (biological process, GO:0046072)
- Q004B5: involved in, IDA PMID:27072556

defense response to Gram-positive bacterium (biological process, GO:0050830)
- P81058: involved in, IMP PMID:12842879

defense response to bacterium (biological process, GO:0042742)
- P83865: involved in, IDA PMID:15606770
- Q6PV61 (Histone H2A): involved in, IDA PMID:15606770
- P83863: involved in, IDA PMID:15606770
- P81058: involved in, IDA PMID:9353298

defense response to fungus (biological process, GO:0050832)
- P81058: involved in, IMP PMID:12842879; involved in, IDA PMID:9353298

nucleosome assembly (biological process, GO:0006334)
- P83865: involved in, ISS

protein histidyl modification to diphthamide (biological process, GO:0017183)
- Q3T7C9: involved in, ISS

regulation of innate immune response (biological process, GO:0045088)
- P81182: involved in, IDA PMID:9149399

2-(3-amino-3-carboxypropyl)histidine synthase complex (cellular component, GO:0120513)
- Q3T7C9: part of, ISS

cytoplasm (cellular component, GO:0005737)
- vasa: located in, EXP PMID:16955407
- P81058: located in, IDA PMID:10639333

extracellular region (cellular component, GO:0005576)
- P81182: located in, IDA PMID:9149399

nucleosome (cellular component, GO:0000786)
- P83865: part of, ISS

nucleus (cellular component, GO:0005634)
- P83865: located in, ISS

Organism: Penaeus vannamei
